Gene list: Atrial septal defect, ostium secundum type ORPHA:99103
Species: Homo sapiens
Database: Enrichr library Orphanet Augmented 2021
Set type: genes associated with a disease
Resource: http://www.orphadata.org/

Genes (106):
- NUAK1 (NUAK family kinase 1)
- PARVA (parvin alpha)
- CACNA2D1 (calcium voltage-gated channel auxiliary subunit alpha2delta 1)
- SMARCA1 (SNF2 related chromatin remodeling ATPase 1)
- NKX2-5 (NK2 homeobox 5)
- SMPX (small muscle protein X-linked)
- NPPB (natriuretic peptide B)
- HRC (histidine rich calcium binding protein)
- COL4A5 (collagen type IV alpha 5 chain)
- PACSIN3 (protein kinase C and casein kinase substrate in neurons 3)
- MPDZ (multiple PDZ domain crumbs cell polarity complex component)
- MYH6 (myosin heavy chain 6)
- PRTG (protogenin)
- LIFR (LIF receptor subunit alpha)
- MID1 (midline 1)
- YAP1 (Yes1 associated transcriptional regulator)
- PTPN21 (protein tyrosine phosphatase non-receptor type 21)
- STC2 (stanniocalcin 2)
- EDNRA (endothelin receptor type A)
- PITX2 (paired like homeodomain 2)
- MMP15 (matrix metallopeptidase 15)
- COL5A2 (collagen type V alpha 2 chain)
- TENM3 (teneurin transmembrane protein 3)
- TEAD3 (TEA domain transcription factor 3)
- TEAD4 (TEA domain transcription factor 4)
- COL1A1 (collagen type I alpha 1 chain)
- MYL7 (myosin light chain 7)
- DAG1 (dystroglycan 1)
- BCAR1 (BCAR1 scaffold protein, Cas family member)
- RBM24 (RNA binding motif protein 24)
- AMOTL2 (angiomotin like 2)
- NR2F2 (nuclear receptor subfamily 2 group F member 2)
- HSPB7 (heat shock protein family B (small) member 7)
- LAMB1 (laminin subunit beta 1)
- SMYD1 (SET and MYND domain containing 1)
- FZD8 (frizzled class receptor 8)
- NES (nestin)
- HSPB8 (heat shock protein family B (small) member 8)
- SMAD6 (SMAD family member 6)
- FSTL1 (follistatin like 1)
- COL4A1 (collagen type IV alpha 1 chain)
- ANKRD1 (ankyrin repeat domain 1)
- OBSL1 (obscurin like cytoskeletal adaptor 1)
- CITED2 (Cbp/p300 interacting transactivator with ED-rich tail 2)
- GNG12 (G protein subunit gamma 12)
- SYDE1 (synapse defective Rho GTPase activating protein 1)
- CAP2 (cyclase associated actin cytoskeleton regulatory protein 2)
- COL4A2 (collagen type IV alpha 2 chain)
- TEAD2 (TEA domain transcription factor 2)
- MYOZ2 (myozenin 2)
- PRKAA2 (protein kinase AMP-activated catalytic subunit alpha 2)
- GDF6 (growth differentiation factor 6)
- FKBP10 (FKBP prolyl isomerase 10)
- FERMT2 (FERM domain containing kindlin 2)
- LRIG3 (leucine rich repeats and immunoglobulin like domains 3)
- TRIM55 (tripartite motif containing 55)
- SNX7 (sorting nexin 7)
- PLS3 (plastin 3)
- PPIC (peptidylprolyl isomerase C)
- KIRREL1 (kirre like nephrin family adhesion molecule 1)
- PABPC4L (poly(A) binding protein cytoplasmic 4 like)
- PKDCC (protein kinase domain containing, cytoplasmic)
- COL4A6 (collagen type IV alpha 6 chain)
- ADAMTS15 (ADAM metallopeptidase with thrombospondin type 1 motif 15)
- ENAH (ENAH actin regulator)
- TNNC1 (troponin C1, slow skeletal and cardiac type)
- JPH2 (junctophilin 2)
- TEAD1 (TEA domain transcription factor 1)
- TSPAN12 (tetraspanin 12)
- TBX3 (T-box transcription factor 3)
- GLI2 (GLI family zinc finger 2)
- GATA6 (GATA binding protein 6)
- TLL1 (tolloid like 1)
- ROR1 (ROR family WNT receptor 1)
- ADGRL2 (adhesion G protein-coupled receptor L2)
- EPHA2 (EPH receptor A2)
- SRPX (sushi repeat containing protein X-linked)
- HAND2 (heart and neural crest derivatives expressed 2)
- FLNC (filamin C)
- TRABD2B (TraB domain containing 2B)
- TBX20 (T-box transcription factor 20)
- SERPINH1 (serpin family H member 1)
- CHST3 (carbohydrate sulfotransferase 3)
- ACTC1 (actin alpha cardiac muscle 1)
- MYOCD (myocardin)
- CCN2 (cellular communication network factor 2)
- AFAP1L1 (actin filament associated protein 1 like 1)
- LAMC1 (laminin subunit gamma 1)
- GPX8 (glutathione peroxidase 8 (putative))
- SLIT2 (slit guidance ligand 2)
- SH3D19 (SH3 domain containing 19)
- DAB2IP (DAB2 interacting protein)
- COL5A1 (collagen type V alpha 1 chain)
- CDH2 (cadherin 2)
- SYPL2 (synaptophysin like 2)
- CCN1 (cellular communication network factor 1)
- TPM1 (tropomyosin 1)
- ANTXR1 (ANTXR cell adhesion molecule 1)
- MYL3 (myosin light chain 3)
- FIGN (fidgetin, microtubule severing factor)
- GATA4 (GATA binding protein 4)
- LAPTM4B (lysosomal protein transmembrane 4 beta)
- HAND1 (heart and neural crest derivatives expressed 1)
- POPDC3 (popeye domain cAMP effector 3)
- SNAI2 (snail family transcriptional repressor 2)
- RBFOX2 (RNA binding fox-1 homolog 2)
